Organism: Mus musculus
Source: MSigDB 2026.2.Mm, GO molecular function

Members (613):
Abcc8, Abcc9, Ano1, Ano10, Ano6, Ano9, Anxa5, Aqp1, Asic1, Asic2, Asic3, Asic4, Asic5, Atg5lrt, Atp12a, Atp13a2, Atp13a3, Atp13a4, Atp13a5, Atp1a1, Atp1a2, Atp1a3, Atp1a4, Atp1b1, Atp1b2,
Atp1b3, Atp2a1, Atp2a2, Atp2a3, Atp2b1, Atp2b2, Atp2b3, Atp2b4, Atp2c1, Atp2c2, Atp4a, Atp4b, Atp5f1a, Atp5f1b, Atp5f1c, Atp5f1d, Atp5f1e, Atp5mc1, Atp5mc2, Atp5mc3, Atp5me, Atp5mf, Atp5mg, Atp5pb, Atp5pd,
Atp5pf, Atp5po, Atp6v0a1, Atp6v0a2, Atp6v0a4, Atp6v0b, Atp6v0c, Atp6v0d1, Atp6v0d2, Atp6v0e, Atp6v0e2, Atp6v1a, Atp6v1b1, Atp6v1b2, Atp6v1c1, Atp6v1c2, Atp6v1d, Atp6v1e1, Atp6v1e2, Atp6v1f, Atp6v1g1, Atp6v1g2, Atp6v1g3, Atp6v1h, Atp7a,
Atp7b, Best2, Bnip1, Cachd1, Cacna1a, Cacna1b, Cacna1c, Cacna1d, Cacna1e, Cacna1f, Cacna1g, Cacna1h, Cacna1i, Cacna1s, Cacna2d1, Cacna2d2, Cacna2d3, Cacna2d4, Cacnb1, Cacnb2, Cacnb3, Cacnb4, Cacng1, Cacng2, Cacng3,
Cacng4, Cacng5, Cacng7, Cacng8, Calhm1, Calhm2, Calhm3, Calhm4, Calhm5, Calhm6, Catsper1, Catsper2, Catsper3, Catsper4, Ccdc51, Chp1, Chp2, Chrna1, Chrna10, Chrna2, Chrna3, Chrna4, Chrna5, Chrna6, Chrna7,
Chrna9, Chrnb1, Chrnb2, Chrnb3, Chrnb4, Chrnd, Chrne, Chrng, Clcn3, Clcn7, Cnga1, Cnga2, Cnga3, Cnga4, Cngb1, Cngb3, Cnnm2, Cnnm4, Cox4i2, Cox5a, Cox7a1, Cpox, Ctns, Cyc1, Faim2,
Fxyd4, Ghitm, Gpm6a, Gria1, Gria2, Gria3, Grik1, Grik2, Grik3, Grik4, Grik5, Grin1, Grin2a, Grin2b, Grin2c, Grin2d, Grin3a, Grin3b, Grina, Grm7, Hcn1, Hcn2, Hcn3, Hcn4, Hrh1,
Htr1b, Htr3a, Htr3b, Hvcn1, Itpr1, Itpr2, Itpr3, Kcna1, Kcna10, Kcna2, Kcna3, Kcna4, Kcna5, Kcna6, Kcna7, Kcnab1, Kcnab2, Kcnab3, Kcnb1, Kcnb2, Kcnc1, Kcnc2, Kcnc3, Kcnc4, Kcnd1,
Kcnd2, Kcnd3, Kcne1, Kcne2, Kcne3, Kcne4, Kcne5, Kcnf1, Kcng1, Kcng2, Kcng3, Kcng4, Kcnh1, Kcnh2, Kcnh3, Kcnh4, Kcnh5, Kcnh6, Kcnh7, Kcnh8, Kcnip2, Kcnj1, Kcnj10, Kcnj11, Kcnj12,
Kcnj13, Kcnj14, Kcnj15, Kcnj16, Kcnj2, Kcnj3, Kcnj4, Kcnj5, Kcnj6, Kcnj8, Kcnj9, Kcnk1, Kcnk10, Kcnk12, Kcnk13, Kcnk16, Kcnk18, Kcnk2, Kcnk3, Kcnk4, Kcnk5, Kcnk6, Kcnk7, Kcnk9, Kcnma1,
Kcnmb1, Kcnmb2, Kcnmb3, Kcnmb4, Kcnn1, Kcnn2, Kcnn3, Kcnn4, Kcnq1, Kcnq2, Kcnq3, Kcnq4, Kcnq5, Kcns1, Kcns2, Kcns3, Kcnt1, Kcnt2, Kcnu1, Kcnv1, Kcnv2, Letm1, Lrrc26, Lrrc38, Lrrc52,
Lrrc55, Magt1, Mcoln1, Mcoln2, Mcoln3, Mcu, Mfsd2a, Mfsd4b5, Mmgt1, Mmgt2, Mrs2, mt-Atp6, mt-Atp8, mt-Co1, mt-Co2, mt-Co3, mt-Cytb, mt-Nd1, mt-Nd2, mt-Nd3, mt-Nd4, mt-Nd4l, mt-Nd5, mt-Nd6, Nalcn,
Ncs1, Ndufa10, Ndufa2, Ndufb7, Ndufs1, Ndufs2, Ndufs3, Ndufs4, Ndufs7, Ndufs8, Ndufv1, Ndufv2, Nipa1, Nipa2, Nipal1, Nipal2, Nipal3, Nipal4, Nnt, Oprm1, Orai1, Orai2, Orai3, Otop1, Otop2,
Otop3, P2rx1, P2rx2, P2rx3, P2rx4, P2rx5, P2rx6, P2rx7, Panx1, Panx3, Pex5l, Piezo1, Piezo2, Pkd1, Pkd1l1, Pkd1l2, Pkd1l3, Pkd2, Pkd2l1, Pkd2l2, Pkdrej, Psen1, Rimbp2, Romo1, Ryr1,
Ryr2, Ryr3, Scn10a, Scn11a, Scn1a, Scn2a, Scn2b, Scn3a, Scn3b, Scn4a, Scn4b, Scn5a, Scn7a, Scn8a, Scn9a, Scnn1a, Scnn1b, Scnn1g, Sec61a1, Slc10a1, Slc10a2, Slc10a3, Slc10a4, Slc10a5, Slc10a6,
Slc11a1, Slc11a2, Slc12a1, Slc12a2, Slc12a3, Slc12a4, Slc12a5, Slc12a6, Slc12a7, Slc12a8, Slc12a9, Slc13a1, Slc13a2, Slc13a3, Slc13a4, Slc13a5, Slc15a1, Slc15a2, Slc15a4, Slc16a1, Slc16a3, Slc17a1, Slc17a2, Slc17a3, Slc17a4,
Slc17a5, Slc17a6, Slc17a7, Slc17a8, Slc18a1, Slc18a2, Slc18a3, Slc18b1, Slc1a1, Slc1a2, Slc1a3, Slc1a6, Slc1a7, Slc20a1, Slc20a2, Slc22a1, Slc22a3, Slc23a1, Slc23a2, Slc24a1, Slc24a2, Slc24a3, Slc24a4, Slc24a5, Slc25a11,
Slc25a12, Slc25a13, Slc25a14, Slc25a18, Slc25a22, Slc25a27, Slc25a28, Slc25a3, Slc25a37, Slc25a4, Slc25a5, Slc26a11, Slc28a1, Slc28a2, Slc28a2b, Slc28a3, Slc29a1, Slc29a4, Slc2a13, Slc2a4, Slc30a1, Slc30a10, Slc30a2, Slc30a3, Slc30a4,
Slc30a5, Slc30a6, Slc30a7, Slc30a8, Slc30a9, Slc31a1, Slc31a2, Slc32a1, Slc34a1, Slc34a2, Slc34a3, Slc36a1, Slc36a2, Slc36a3, Slc38a1, Slc38a2, Slc38a3, Slc38a4, Slc38a5, Slc38a7, Slc39a1, Slc39a10, Slc39a11, Slc39a12, Slc39a13,
Slc39a14, Slc39a2, Slc39a3, Slc39a4, Slc39a5, Slc39a6, Slc39a7, Slc39a8, Slc39a9, Slc40a1, Slc41a1, Slc41a2, Slc41a3, Slc45a1, Slc45a2, Slc45a3, Slc45a4, Slc46a1, Slc46a3, Slc47a1, Slc47a2, Slc4a10, Slc4a11, Slc4a4, Slc4a5,
Slc4a7, Slc4a8, Slc4a9, Slc5a1, Slc5a10, Slc5a11, Slc5a12, Slc5a2, Slc5a3, Slc5a4a, Slc5a4b, Slc5a5, Slc5a6, Slc5a7, Slc5a8, Slc5a9, Slc6a1, Slc6a11, Slc6a12, Slc6a13, Slc6a14, Slc6a15, Slc6a17, Slc6a18, Slc6a19,
Slc6a2, Slc6a20a, Slc6a20b, Slc6a3, Slc6a4, Slc6a5, Slc6a6, Slc6a7, Slc6a8, Slc6a9, Slc7a11, Slc8a1, Slc8a2, Slc8a3, Slc8b1, Slc9a1, Slc9a2, Slc9a3, Slc9a4, Slc9a5, Slc9a6, Slc9a7, Slc9a8, Slc9a9, Slc9b2,
Slc9c1, Snap25, Spns1, Stim1, Stim2, Sting1, Surf1, Tcirg1, Tfrc, Tmbim1, Tmbim4, Tmbim6, Tmc1, Tmc2, Tmco1, Tmco3, Tmem109, Tmem150c, Tmem165, Tmem175, Tmem37, Tmem38a, Tmem38b, Tmem43, Tmem63a,
Tmem63b, Tmem63c, Tmem65, Tmem94, Tomm40, Tpcn1, Tpcn2, Trpa1, Trpc1, Trpc2, Trpc3, Trpc4, Trpc5, Trpc6, Trpc7, Trpm1, Trpm2, Trpm3, Trpm4, Trpm5, Trpm6, Trpm7, Trpm8, Trpv1, Trpv2,
Trpv3, Trpv4, Trpv5, Trpv6, Tspoap1, Tusc3, Ucp1, Ucp2, Ucp3, Unc80, Uqcrfs1, Uqcrh, Zdhhc13

Set: GOMF_MONOATOMIC_CATION_TRANSMEMBRANE_TRANSPORTER_ACTIVITY
monoatomic cation transmembrane transporter activity
Exact source: GO:0008324
